# ccr6

Organism: Homo sapiens
Source: Harmonizome dataset GeneRIF Biological Term Annotations
Set type: biological term
Association: gene-biological term associations from literature-supported statements describing functions of genes
Measurement: association by literature curation

chemokine (C-C motif) receptor 6. This gene encodes a member of the beta chemokine receptor family, which is predicted to be a seven transmembrane protein similar to G protein-coupled receptors. The gene is preferentially expressed by immature dendritic cells and memory T cells. The ligand of this receptor is macrophage inflammatory protein 3 alpha (MIP-3 alpha). This receptor has been shown to be important for B-lineage maturation and antigen-driven B-cell differentiation, and it may regulate the migration and recruitment of dentritic and T cells during inflammatory and immunological responses. Alternatively spliced transcript variants that encode the same protein have been described for this gene. [provided by RefSeq, Jul 2008] (NCBI Entrez Gene Database, 1235)

Genes (36):
ADAM17, APOBEC3G, CAMP, CCL20, CCL4, CCR1, CCR10, CCR2, CCR4, CCR5, CCR6, CCR7, CDK5RAP2, CSF3, CX3CR1, CXCR2, CXCR3, CXCR4, CXCR6, DEFB4A, DPP4, EGFR, ICAM1, IL15, IL17A,
IL1B, IL22, ITGAL, ITGB2, ITGB7, JAK2, MIR150, MIR518A1, MIR518A2, MUC5AC, NEWENTRY
